# brush border membrane

Organism: Homo sapiens
Source: Gene Ontology annotations
Aspect: cellular component
Evidence codes: IBA biological aspect of ancestor; IDA direct assay; IEA electronic annotation; ISS sequence or structural similarity; NAS non-traceable author statement

The portion of the plasma membrane surrounding the brush border.

Genes annotated directly (29):
- CUBN (cubilin): located in, NAS PMID:11994745; ISS
- PDZK1 (PDZ domain containing 1): located in, ISS; ISS PMID:15523054
- GNA13 (G protein subunit alpha 13): is active in, IBA
- SLC9A3 (solute carrier family 9 member A3): is active in, IBA | located in, ISS
- SLC6A19 (solute carrier family 6 member 19): is active in, IBA | located in, IDA (part of enterocyte; part of duodenum) PMID:25534429; IEA
- SLC17A4 (solute carrier family 17 member 4): located in, IDA PMID:22460716
- ATP6V0A4 (ATPase H+ transporting V0 subunit a4): is active in, IBA | located in, IDA PMID:14638902
- SLC22A12 (solute carrier family 22 member 12): located in, NAS PMID:12024214; ISS
- SLC7A9 (solute carrier family 7 member 9): located in, IDA PMID:12167606; IDA PMID:32494597; IEA
- GNA12 (G protein subunit alpha 12): is active in, IBA | located in, IEA
- SLC34A1 (solute carrier family 34 member 1): located in, NAS PMID:8693007; ISS; IEA
- SLC26A6 (solute carrier family 26 member 6): located in, IDA PMID:11087667
- SLC22A5 (solute carrier family 22 member 5): located in, IDA PMID:15238359; ISS PMID:15523054
- CDHR2 (cadherin related family member 2): located in, IDA PMID:24725409
- ABCG2 (ATP binding cassette subfamily G member 2 (JR blood group)): located in, IDA PMID:19506252
- SLC28A1 (solute carrier family 28 member 1): located in, ISS (part of intestine; part of kidney); IEA
- CDHR5 (cadherin related family member 5): located in, IDA PMID:24725409
- SLC3A1 (solute carrier family 3 member 1): is active in, IBA | located in, IDA PMID:12167606; IDA PMID:32494597; IEA
- SLC11A2 (solute carrier family 11 member 2): located in, ISS (part of duodenum); IEA
- CA4 (carbonic anhydrase 4): located in, IDA PMID:17409381
- SLC75A1 (solute carrier family 75 member 1): is active in, IBA | located in, IEA
- AQP1 (aquaporin 1 (Colton blood group)): located in, IDA PMID:9013443
- B4GALT1 (beta-1,4-galactosyltransferase 1): located in, IDA PMID:3917437
- SLC28A3 (solute carrier family 28 member 3): located in, ISS (part of intestine; part of kidney); IEA
- PLB1 (phospholipase B1): is active in, IBA | located in, IEA
- SLC28A2 (solute carrier family 28 member 2): located in, ISS (part of intestine; part of kidney)
- ACE2 (angiotensin converting enzyme 2): located in, IDA (part of enterocyte; part of duodenum) PMID:25534429; IEA
- SLC5A1 (solute carrier family 5 member 1): located in, ISS (part of enterocyte; part of small intestine)
- CYBRD1 (cytochrome b reductase 1): is active in, IBA | located in, IDA PMID:12949720; IEA

Genes annotated directly: located in, IEA (17):
AMN, CLTRN, DRD5, FOLR1, HSP90AA1, KCNK1, MTTP, NHERF1, PLD2, SLC19A1, SLC26A3, SLC27A4, SLC46A1, SLC5A6, SLC6A18, SLC7A11, TRPM6

Genes annotated directly: located in, ISS (9):
SI, AQP8, SLC17A3, SLC60A2, SLC26A4, SHANK2, ITLN1, PEX19, SLC34A2

Genes annotated directly: located in, ISS; IEA (5):
LIMA1, SLC34A3, SLC20A2, CD36, LRP2

Complexes and other annotated entities (1):
- B(0,+)AT1-rBAT heteromeric amino acid transporter complex: located in, IDA PMID:32494597

Identifier: GO:0031526
Parent terms: is a cell projection membrane; part of brush border; part of apical plasma membrane
